Gene group: Trafficking protein particle complex subunits (TRAPPC)
Species: Homo sapiens
Database: HGNC gene groups
Description: References: PMID:23394947, PMID:31467083, PMID:21525244.
Identifier: HGNC group 772

Members (16):
- TRAPPC6A (trafficking protein particle complex subunit 6A)
- TRAPPC9 (trafficking protein particle complex subunit 9)
- TRAPPC6B (trafficking protein particle complex subunit 6B)
- TRAPPC2 (trafficking protein particle complex subunit 2)
- TRAPPC10 (trafficking protein particle complex subunit 10)
- TRAPPC8 (trafficking protein particle complex subunit 8)
- TRAPPC1 (trafficking protein particle complex subunit 1)
- TRAPPC4 (trafficking protein particle complex subunit 4)
- TRAPPC2L (trafficking protein particle complex subunit 2L)
- TRAPPC14 (trafficking protein particle complex subunit 14)
- TRAPPC11 (trafficking protein particle complex subunit 11)
- TRAPPC12 (trafficking protein particle complex subunit 12)
- TRAPPC3L (trafficking protein particle complex subunit 3L)
- TRAPPC13 (trafficking protein particle complex subunit 13)
- TRAPPC3 (trafficking protein particle complex subunit 3)
- TRAPPC5 (trafficking protein particle complex subunit 5)
